ribosomal large subunit assembly
Gallus gallus, Gene Ontology annotations

The aggregation, arrangement and bonding together of constituent RNAs and proteins to form the large ribosomal subunit.

Identifier: GO:0000027
Parent terms: is a protein-RNA complex assembly; part of ribosome assembly; part of ribosomal large subunit biogenesis
Child terms with annotated genes: assembly of large subunit precursor of preribosome (1); mitochondrial large ribosomal subunit assembly (14)
Aspect: biological process
Evidence codes: IBA biological aspect of ancestor; IEA electronic annotation

Genes annotated directly (5):
- MRM2 (mitochondrial rRNA methyltransferase 2): involved in, IBA
- BRIX1 (BRX1, biogenesis of ribosomes): involved in, IBA
- GLTSCR2 (glioma tumor suppressor candidate region gene 2): involved in, IBA; IEA
- MDN1 (midasin AAA ATPase 1): involved in, IEA; IBA
- RPL5 (ribosomal protein L5): involved in, IBA; IEA

Genes annotated directly: involved in, IEA (5):
BOP1, MRTO4, NOP2, RPF2, RRS1

Further genes annotated to more specific terms (14):
DDX28 DHX30 EIF6 FASTKD2 GTPBP10 GTPBP6 MALSU1 MRM3 MTG1 MTG2 NDUFAB1 NSUN2 NSUN4 RCC1L
